GO term: phosphoribosylaminoimidazolecarboxamide formyltransferase activity
Species: Macaca mulatta
Database: Gene Ontology annotations
Description: Catalysis of the reaction: 10-formyltetrahydrofolate + 5'-phosphoribosyl-5-amino-4-imidazolecarboxamide = tetrahydrofolate + 5'-phosphoribosyl-5-formamido-4-imidazolecarboxamide.
Identifier: GO:0004643
Parent terms: is a hydroxymethyl-, formyl- and related transferase activity
Aspect: molecular function
Evidence codes: IBA biological aspect of ancestor; IEA electronic annotation

Genes annotated directly (1):
- ATIC (5-aminoimidazole-4-carboxamide ribonucleotide formyltransferase/IMP cyclohydrolase): enables, IEA; IBA
